# dextrothyroxine

Organism: Homo sapiens
Source: Probes & Drugs

Targets (26):
- TTR (transthyretin): biochemical pActivity 5.14
- PDE4D (phosphodiesterase 4D): biochemical pActivity 6.58
- HSD17B10 (hydroxysteroid 17-beta dehydrogenase 10): biochemical pActivity 4.85
- NR3C1 (nuclear receptor subfamily 3 group C member 1): biochemical pActivity 4.6
- GRIN1 (glutamate ionotropic receptor NMDA type subunit 1): biochemical pActivity 6.48
- GRIN2B (glutamate ionotropic receptor NMDA type subunit 2B): biochemical pActivity 6.48
- CYP1A2 (cytochrome P450 family 1 subfamily A member 2): biochemical pActivity 4.8
- SLCO1C1 (solute carrier organic anion transporter family member 1C1): cellular pActivity 6.57
- MEN1 (menin 1): biochemical pActivity 4.9
- ADORA3 (adenosine A3 receptor): biochemical pActivity 4.9
- AR (androgen receptor): biochemical pActivity 4.65
- THRB (thyroid hormone receptor beta): agonist; biochemical pActivity 8.25
- FBXO3 (F-box protein 3): biochemical pActivity 4.7
- NTSR1 (neurotensin receptor 1): biochemical pActivity 5.32
- GRIN2A (glutamate ionotropic receptor NMDA type subunit 2A): biochemical pActivity 6.48
- TBXA2R (thromboxane A2 receptor): biochemical pActivity 4.66
- KMT2A (lysine methyltransferase 2A): biochemical pActivity 4.9
- GRIN3A (glutamate ionotropic receptor NMDA type subunit 3A): biochemical pActivity 6.48
- HTR2B (5-hydroxytryptamine receptor 2B): cellular pActivity 4.58
- CYP2C9 (cytochrome P450 family 2 subfamily C member 9): biochemical pActivity 5.2
- HTR1A (5-hydroxytryptamine receptor 1A): cellular pActivity 5.09
- LMNA (lamin A/C): biochemical pActivity 7.05
- GRIN2D (glutamate ionotropic receptor NMDA type subunit 2D): biochemical pActivity 6.48
- GRIN3B (glutamate ionotropic receptor NMDA type subunit 3B): biochemical pActivity 6.48
- GRIN2C (glutamate ionotropic receptor NMDA type subunit 2C): biochemical pActivity 6.48
- THRA (thyroid hormone receptor alpha): agonist; drug target
